DNA methylation (GO:0006306)
Homo sapiens, miEAA, GO Annotations indirect mature

microRNAs (433):
hsa-let-7a-5p, hsa-let-7b-5p, hsa-miR-1-3p, hsa-miR-101-3p, hsa-miR-101-5p, hsa-miR-103a-3p, hsa-miR-107, hsa-miR-10a-5p, hsa-miR-1180-3p, hsa-miR-1202, hsa-miR-1227-3p, hsa-miR-1228-3p, hsa-miR-1234-3p, hsa-miR-1237-3p, hsa-miR-124-3p, hsa-miR-1244, hsa-miR-1248, hsa-miR-1249-5p, hsa-miR-125b-5p, hsa-miR-1273h-5p, hsa-miR-1275, hsa-miR-1276, hsa-miR-129-5p, hsa-miR-1292-3p, hsa-miR-1301-3p,
hsa-miR-1303, hsa-miR-1304-3p, hsa-miR-1305, hsa-miR-130a-3p, hsa-miR-130b-3p, hsa-miR-1322, hsa-miR-1323, hsa-miR-138-2-3p, hsa-miR-138-5p, hsa-miR-139-5p, hsa-miR-143-3p, hsa-miR-144-3p, hsa-miR-145-5p, hsa-miR-146a-3p, hsa-miR-146a-5p, hsa-miR-148a-3p, hsa-miR-149-3p, hsa-miR-153-3p, hsa-miR-1538, hsa-miR-155-5p, hsa-miR-15a-5p, hsa-miR-15b-5p, hsa-miR-16-1-3p, hsa-miR-16-5p, hsa-miR-17-5p,
hsa-miR-181a-5p, hsa-miR-181b-5p, hsa-miR-181c-5p, hsa-miR-181d-5p, hsa-miR-1827, hsa-miR-186-3p, hsa-miR-186-5p, hsa-miR-187-5p, hsa-miR-18a-3p, hsa-miR-18a-5p, hsa-miR-18b-5p, hsa-miR-1908-5p, hsa-miR-1910-3p, hsa-miR-1911-3p, hsa-miR-192-5p, hsa-miR-193a-3p, hsa-miR-193b-3p, hsa-miR-194-5p, hsa-miR-195-5p, hsa-miR-196b-5p, hsa-miR-198, hsa-miR-199a-3p, hsa-miR-199b-3p, hsa-miR-19a-3p, hsa-miR-19a-5p,
hsa-miR-19b-1-5p, hsa-miR-19b-2-5p, hsa-miR-19b-3p, hsa-miR-200a-3p, hsa-miR-200b-3p, hsa-miR-200c-3p, hsa-miR-203a-3p, hsa-miR-205-3p, hsa-miR-21-5p, hsa-miR-211-3p, hsa-miR-2116-3p, hsa-miR-215-5p, hsa-miR-216a-5p, hsa-miR-217-5p, hsa-miR-221-3p, hsa-miR-222-3p, hsa-miR-2276-3p, hsa-miR-23a-3p, hsa-miR-23b-3p, hsa-miR-24-3p, hsa-miR-2467-3p, hsa-miR-2467-5p, hsa-miR-25-3p, hsa-miR-2682-5p, hsa-miR-26a-5p,
hsa-miR-26b-5p, hsa-miR-27b-3p, hsa-miR-29a-3p, hsa-miR-29b-3p, hsa-miR-29c-3p, hsa-miR-29c-5p, hsa-miR-301a-3p, hsa-miR-301a-5p, hsa-miR-301b-3p, hsa-miR-301b-5p, hsa-miR-3065-3p, hsa-miR-30a-5p, hsa-miR-30b-3p, hsa-miR-30c-1-3p, hsa-miR-30c-2-3p, hsa-miR-30e-5p, hsa-miR-3122, hsa-miR-3129-5p, hsa-miR-3130-5p, hsa-miR-3135a, hsa-miR-3144-3p, hsa-miR-3145-3p, hsa-miR-3148, hsa-miR-3153, hsa-miR-3155a,
hsa-miR-3155b, hsa-miR-3157-5p, hsa-miR-3180, hsa-miR-3180-3p, hsa-miR-3188, hsa-miR-3192-5p, hsa-miR-3196, hsa-miR-32-5p, hsa-miR-320a-3p, hsa-miR-320b, hsa-miR-320e, hsa-miR-323b-3p, hsa-miR-328-3p, hsa-miR-328-5p, hsa-miR-331-3p, hsa-miR-335-5p, hsa-miR-338-3p, hsa-miR-33a-5p, hsa-miR-33b-5p, hsa-miR-340-5p, hsa-miR-342-3p, hsa-miR-342-5p, hsa-miR-34a-5p, hsa-miR-34b-5p, hsa-miR-34c-5p,
hsa-miR-3529-3p, hsa-miR-3612, hsa-miR-3622b-5p, hsa-miR-363-3p, hsa-miR-365a-3p, hsa-miR-365b-3p, hsa-miR-3666, hsa-miR-367-3p, hsa-miR-3689a-3p, hsa-miR-3689b-3p, hsa-miR-3689c, hsa-miR-3689d, hsa-miR-369-5p, hsa-miR-375-3p, hsa-miR-377-5p, hsa-miR-383-3p, hsa-miR-3908, hsa-miR-3913-5p, hsa-miR-3915, hsa-miR-3918, hsa-miR-3921, hsa-miR-3925-3p, hsa-miR-3928-3p, hsa-miR-3929, hsa-miR-3972,
hsa-miR-3973, hsa-miR-3975, hsa-miR-424-5p, hsa-miR-425-5p, hsa-miR-4252, hsa-miR-4253, hsa-miR-4257, hsa-miR-4261, hsa-miR-4284, hsa-miR-4290, hsa-miR-4295, hsa-miR-4304, hsa-miR-4305, hsa-miR-4311, hsa-miR-4328, hsa-miR-4423-3p, hsa-miR-4438, hsa-miR-4443, hsa-miR-4447, hsa-miR-4466, hsa-miR-4472, hsa-miR-4478, hsa-miR-4481, hsa-miR-4482-5p, hsa-miR-4485-5p,
hsa-miR-449a, hsa-miR-449b-3p, hsa-miR-449b-5p, hsa-miR-449c-5p, hsa-miR-450a-1-3p, hsa-miR-4510, hsa-miR-451b, hsa-miR-4525, hsa-miR-4528, hsa-miR-4530, hsa-miR-454-3p, hsa-miR-455-3p, hsa-miR-4634, hsa-miR-4640-5p, hsa-miR-4648, hsa-miR-4649-3p, hsa-miR-4653-5p, hsa-miR-4662a-5p, hsa-miR-4665-5p, hsa-miR-4668-5p, hsa-miR-4669, hsa-miR-4681, hsa-miR-4685-5p, hsa-miR-4687-5p, hsa-miR-4691-3p,
hsa-miR-4695-5p, hsa-miR-4699-5p, hsa-miR-4706, hsa-miR-4708-3p, hsa-miR-4712-5p, hsa-miR-4715-3p, hsa-miR-4716-3p, hsa-miR-4722-3p, hsa-miR-4722-5p, hsa-miR-4723-5p, hsa-miR-4726-5p, hsa-miR-4728-5p, hsa-miR-4733-3p, hsa-miR-4735-3p, hsa-miR-4745-3p, hsa-miR-4745-5p, hsa-miR-4746-3p, hsa-miR-4749-5p, hsa-miR-4755-3p, hsa-miR-4772-3p, hsa-miR-4777-5p, hsa-miR-4779, hsa-miR-4783-3p, hsa-miR-4787-5p, hsa-miR-4802-3p,
hsa-miR-4802-5p, hsa-miR-484, hsa-miR-485-5p, hsa-miR-486-3p, hsa-miR-490-5p, hsa-miR-493-5p, hsa-miR-497-5p, hsa-miR-5006-5p, hsa-miR-5008-5p, hsa-miR-5010-5p, hsa-miR-506-3p, hsa-miR-5089-3p, hsa-miR-512-5p, hsa-miR-5187-5p, hsa-miR-518a-5p, hsa-miR-518d-5p, hsa-miR-518e-5p, hsa-miR-518f-5p, hsa-miR-519a-5p, hsa-miR-519b-5p, hsa-miR-519c-5p, hsa-miR-520a-5p, hsa-miR-520c-5p, hsa-miR-520g-3p, hsa-miR-520h,
hsa-miR-522-5p, hsa-miR-523-5p, hsa-miR-525-5p, hsa-miR-526a-5p, hsa-miR-527, hsa-miR-539-5p, hsa-miR-543, hsa-miR-548ac, hsa-miR-548ae-3p, hsa-miR-548ah-3p, hsa-miR-548aj-3p, hsa-miR-548am-3p, hsa-miR-548aq-3p, hsa-miR-548as-3p, hsa-miR-548aw, hsa-miR-548bb-3p, hsa-miR-548c-3p, hsa-miR-548d-3p, hsa-miR-548e-5p, hsa-miR-548h-3p, hsa-miR-548j-3p, hsa-miR-548l, hsa-miR-548o-3p, hsa-miR-548p, hsa-miR-548v,
hsa-miR-548x-3p, hsa-miR-548z, hsa-miR-550b-2-5p, hsa-miR-5579-3p, hsa-miR-5581-3p, hsa-miR-5586-5p, hsa-miR-5680, hsa-miR-5698, hsa-miR-583, hsa-miR-589-3p, hsa-miR-590-5p, hsa-miR-593-5p, hsa-miR-599, hsa-miR-607, hsa-miR-6077, hsa-miR-6079, hsa-miR-6086, hsa-miR-6089, hsa-miR-6127, hsa-miR-6129, hsa-miR-6130, hsa-miR-6133, hsa-miR-615-3p, hsa-miR-619-5p, hsa-miR-625-5p,
hsa-miR-627-5p, hsa-miR-642a-3p, hsa-miR-642b-3p, hsa-miR-645, hsa-miR-6499-3p, hsa-miR-650, hsa-miR-6502-3p, hsa-miR-6504-3p, hsa-miR-6505-5p, hsa-miR-6508-3p, hsa-miR-6511a-5p, hsa-miR-6513-5p, hsa-miR-6516-5p, hsa-miR-652-3p, hsa-miR-652-5p, hsa-miR-660-3p, hsa-miR-663a, hsa-miR-665, hsa-miR-671-5p, hsa-miR-6722-5p, hsa-miR-6727-3p, hsa-miR-6729-3p, hsa-miR-6730-3p, hsa-miR-6730-5p, hsa-miR-6731-5p,
hsa-miR-6733-5p, hsa-miR-6736-3p, hsa-miR-6739-5p, hsa-miR-6747-3p, hsa-miR-675-5p, hsa-miR-6753-5p, hsa-miR-6762-5p, hsa-miR-6779-5p, hsa-miR-6780a-5p, hsa-miR-6783-5p, hsa-miR-6785-5p, hsa-miR-6787-3p, hsa-miR-6787-5p, hsa-miR-6788-5p, hsa-miR-6794-5p, hsa-miR-6797-5p, hsa-miR-6798-5p, hsa-miR-6799-5p, hsa-miR-6805-5p, hsa-miR-6807-5p, hsa-miR-6808-5p, hsa-miR-6816-3p, hsa-miR-6816-5p, hsa-miR-6817-3p, hsa-miR-6825-5p,
hsa-miR-6827-5p, hsa-miR-6828-5p, hsa-miR-6837-5p, hsa-miR-6838-5p, hsa-miR-6840-3p, hsa-miR-6845-5p, hsa-miR-6846-3p, hsa-miR-6851-5p, hsa-miR-6854-3p, hsa-miR-6859-3p, hsa-miR-6868-3p, hsa-miR-6870-5p, hsa-miR-6872-3p, hsa-miR-6873-3p, hsa-miR-6878-5p, hsa-miR-6883-5p, hsa-miR-6884-5p, hsa-miR-6885-3p, hsa-miR-6885-5p, hsa-miR-6887-3p, hsa-miR-6890-3p, hsa-miR-6893-5p, hsa-miR-6895-3p, hsa-miR-7-5p, hsa-miR-7106-5p,
hsa-miR-7107-5p, hsa-miR-7110-3p, hsa-miR-7111-5p, hsa-miR-7113-5p, hsa-miR-7151-3p, hsa-miR-7152-5p, hsa-miR-7160-3p, hsa-miR-7162-3p, hsa-miR-744-5p, hsa-miR-765, hsa-miR-766-3p, hsa-miR-769-5p, hsa-miR-770-5p, hsa-miR-7850-5p, hsa-miR-7852-3p, hsa-miR-7977, hsa-miR-8080, hsa-miR-8081, hsa-miR-8083, hsa-miR-8085, hsa-miR-8485, hsa-miR-874-5p, hsa-miR-877-3p, hsa-miR-887-5p, hsa-miR-92a-2-5p,
hsa-miR-92a-3p, hsa-miR-92b-3p, hsa-miR-92b-5p, hsa-miR-93-5p, hsa-miR-937-5p, hsa-miR-940, hsa-miR-942-3p, hsa-miR-98-5p
